Organism: Homo sapiens
Source: ChEA3 tissue library, innate immunity
Content: genes co-expressed with the factor in samples of this tissue

Co-expressed genes (300):
REXO1 MED15 UBALD1 ARHGDIA FBRS ZNF865 ZNF787 GSK3A PRR14 ZNF513 MAP2K7 ZBTB7A DAZAP1 ZNF598 PPRC1 PRR22 AGAP6 DOT1L R3HDM4 SMG9 PRCC CNOT3 SF3A2 E2F4 SCAF1
ADRM1 TJAP1 SUPT6H UBALD2 ARAF EFHD2 OTUD5 DHX34 CRTC2 RAD23A PPP1R35 CAPN15 MLLT6 TMEM259 FBRSL1 NACC1 CTDP1 MMP24OS TBC1D10B TMEM214 TAF10 FOXP4 MBD6 ZNF580 SF3B4
DUS1L RPL28 BCL7B IRF2BP1 WASH7P KMT2B HGS CTD-2369P2.12 PPP1R12C RING1 JMJD8 NFKBIB FOSL1 SETD1A PUS1 ERF DDA1 PPAN WIZ BICRA DCAF15 OR7E38P HIVEP3 EMD CACTIN
TGFB1 CHERP NPLOC4 SAMD4B ARL8A URM1 CDK9 TRIR TIMP1 ATXN2L SPI1 JSRP1 SNAPC4 CLK2 HSF1 ZBTB45 SH3BP2 RP11-486B10.4 ZNF668 MT-CO2 ATP5MF UBE2M PABPN1 PPP2R2D RPL27
MTATP6P1 NAA60 DTX2P1 SNRPA SLC43A3 CCNK INO80B FBXL19 CSNK2B LY6G5B RTEL1-TNFRSF6B ZNF335 FGFRL1 UBE2I TAF1C MBD1 NOC4L GMIP RAB11B AL589743.1 RNF126 ARHGEF2 FBXL6 FHL3 CNOT11
ZMIZ2 MPZ BRPF1 SZRD1 SRF RP11-274B21.2 C1orf159 MAFK YBX3 WASHC1 BCL2L12 PPAN-P2RY11 SIRT6 IKBKG UBE2S CLASRP OPA3 PHRF1 ZNF384 ZNF646 AP5Z1 CH507-9B2.9 MLLT1 SRRT TRIB1
DYNLRB1 RNF167 SNRNP70 ZNF628 ATAD3B JARID2 USP36 MYPOP NPRL3 KXD1 VAC14 BAG6 SLC9A8 ATXN7L2 ATF5 MAP3K11 ZNF746 UBE2Q1 SPATA2 ZNF526 PTPN23 AKT1S1 EML3 KLF16 CTU1
GATAD2A MEPCE PCNX3 SP2 SGTA ATG4B DESI1 S100A11 RUNX1 ATP6V0C STX5 NFIC ATF4 RRP36 RANBP3 SYVN1 CHMP4B TBKBP1 SLCO4A1 KMT2D ZNF784 CRTC1 SH2B2 FBXO46 AUP1
PIM3 SYMPK RHBDD3 UBA52 RAB1B STX1A WBP2 DNAJB12 FKRP CEBPB RFX1 PMS2P3 CICP16 BOP1 RP11-274B21.3 BRD4 PLAGL2 MSRA MT-ND3 RP11-259G18.2 ELL AC009065.1 RP1-228P16.1 SART1 PSMC1
ZNF202 INO80E RP11-274B21.4 FAM229A CAPNS1 DPM2 ABC13-47488600E17.1 MT-ND1 RPL27A ANAPC2 CPSF7 PPP1R18 PTRH2 LRCH4 PPP4C SLC52A2 GLI4 RALY TRAPPC14 BCL3 ORAI1 TRIM56 SNF8 MICALL2 RAB35
RELB MIDN DBF4B ZFYVE28 AC110615.1 GPSM3 NDOR1 VPS37C CDKN2A TEPSIN TSNARE1 EMP3 HDAC7 VAV1 AC004980.7 NBEAL1 ADAP1 IRAK1 UBE2J2 GFER FMNL3 PMM2 WASH2P RBM42 RP11-134F2.8
SAP25 ATG4D C11orf68 RPL37A TNFRSF1A LIN37 SMG5 KCNN4 METRNL KCMF1 SLC66A2 ANKLE2 SETD6 TSC22D4 STK40 PFDN6 ICOSLG ISL2 RP11-2C24.9 AC006011.4 TPRA1 RPS17 NFKB2 GTPBP6 ZNF579

Transcription factor: FIZ1 (FLT3 interacting zinc finger 1)
